Organism: Homo sapiens
Source: ChEA3 tissue library, urinary
Content: genes co-expressed with the factor in samples of this tissue

Co-expressed genes (300):
ARID2, KMT2C, MGA, ZNF292, HELZ, SCAF11, NF1, AKAP9, ALMS1, CHD6, DMTF1, KDM5A, USP34, ZNF33A, ZMYM2, CHD9, BAZ2B, PCM1, KMT2A, YLPM1, ATF7IP, DICER1, PHF3, BIRC6, ATRX,
REV3L, NHLRC2, MON2, PHIP, MLLT10, SMG1, PBRM1, ASH1L, DOP1A, SOS1, ZNF407, TET2, OMG, TNRC6B, ATAD2B, ARID1B, MLH3, UBN2, ZNF708, SETD2, RP11-274B21.1, CPLANE1, KRIT1, TRIP11, LATS1,
CEP350, RAD51B, ALG13, POU2F1, BRWD3, ZNF81, ZNF780B, NEMF, PCF11, MRTFB, MYCBP2, SMG1P3, VPS13B, SMCHD1, RALGAPA1, ZNF107, ZNF507, REV1, TUT4, NIPBL, ICE2, ATG2B, SBNO1, PRRC2C, CEP192,
NKTR, ZFC3H1, RUFY2, USF3, PHF20L1, ZNF207, PIAS1, CEP290, TOGARAM1, AHI1, MBD5, SLF2, CEP162, CHD2, ZBTB37, RBM41, RP11-162G10.1, CLASP2, LRRC37A2, FNBP4, MAK, SETD5, RC3H1, PRP4K, ZKSCAN1,
AKAP11, CEP95, ANKHD1, RAB11FIP1P1, SCAPER, SPDYE16, BCAS3, MCM9, CDK12, NSD1, LCOR, ANKRD26, ERCC6L2, SHPRH, SUPT20H, BRAF, SPG11, ZNF121, TIGD1, PGAP1, BRD10, CNTRL, SENP6, SPICE1, AQR,
COX5BP3, SMG1P1, OFD1, THADA, USP15, UBR2, ZNF776, TSHZ2, EP300, TNKS, RP11-393I2.2, RAD50, ZNF37BP, ZNF460, VPS13C, INSYN2A, KANSL1, PPP1R9A, ZNF254, RP11-1023L17.1, MKLN1, ZNF417, RP1-37M3.8, ZNF91, ZFYVE16,
BLTP1, SCAF8, RELCH, RSF1, PIAS2, GRK3, MBTD1, PHF14, USP45, ERCC6, BOD1L1, VPS13D, PIK3C3, APC, ZNF37A, NIP7P3, KMT2E, GPATCH2L, RFX7, DDX18P1, REL, PDS5B, ZBTB40, KAT6B, N4BP2,
TTC17, ZNF224, NOTCH2NLA, PUS7L, GPATCH8, OGT, DENND4A, ZFP14, RP11-454F8.2, TAS2R30, TBCK, SYNRG, VPS8, UBR1, INTS6L, NFAT5, NSD3, AC003989.4, DDHD1, RBM26, DOCK7, RP11-484D2.3, ZNF652, NPAT, ZNF100,
PFN1P2, RP11-420A21.1, TULP4, ZNF562, PRR14L, ZNF587B, OGA, PIKFYVE, NAA16, LINS1, ZFP62, HECTD1, CCNT2, INTS6, NPEPPS, ZNF721, FBXL4, NAIP, SMC5, KIAA0753, CEP295, GDAP2, POU5F2, AGO4, DDX3P1,
CDIN1, RP11-124L9.2, ZNF451, MAML3, RICTOR, HNRNPRP1, LRBA, NCOA2, ZNF577, DDX18P5, WDR27, LPP, ZNF493, FNTA, TRIM13, SPDYE10, RPL9P30, GTF2I, RABGAP1L, AP004289.2, KATNBL1, NCOR1, ANKRD17, PSMD10P1, TNPO1P1,
CHD7, CTD-2566J3.2, SLX4IP, QSER1, INO80D, RBM39, MED13, THOC1, TPR, ZNF621, ZNF559, DST, ZNF75D, RAPGEF6, HEATR5B, HERC2P9, POGZ, PAPOLA, ZNF655, PARP8, LRRC37A4P, PCNX1, ZNF644, SLC24A1, AFDN,
CCDC144BP, ZNF248, ZNF236, ZNF736, ZNF43, YTHDC2, RP11-124L9.1, ZNF616, RP11-632K20.7, NUFIP2, CLOCK, TAS2R64P, TASOR, NBPF9, ZNF439, TPP2, UBR5, PBX1, RP11-22B10.3, CENPC, ZNF780A, RP11-177N22.2, FZD3, ZNF235, CCSER1

Transcription factor: BPTF (bromodomain PHD finger transcription factor)
